Organism: Xenopus tropicalis
Source: Alliance of Genome Resources disease annotations
Evidence codes: IEA electronic annotation

Associated genes (11):
- hephl1 (hephaestin like 1): implicated via orthology, IEA based on HEPHL1 (Hsa)
- krt59 (keratin 59): implicated via orthology, IEA based on KRT81 (Hsa), KRT86 (Hsa)
- krt61 (keratin 61): implicated via orthology, IEA based on KRT75 (Hsa)
- krt78.4 (keratin 78, gene 4): implicated via orthology, IEA based on KRT75 (Hsa)
- krt78.9 (keratin 78, gene 9): implicated via orthology, IEA based on KRT75 (Hsa)
- LOC105946182 (protein-arginine deiminase type-1-like): implicated via orthology, IEA based on PADI3 (Hsa)
- padi1 (protein-arginine deiminase type-1): implicated via orthology, IEA based on PADI3 (Hsa)
- ripk4 (receptor interacting serine/threonine kinase 4): implicated via orthology, IEA based on RIPK4 (Hsa)
- tgm3l.2 (transglutaminase 3 like, gene 2): implicated via orthology, IEA based on TGM3 (Hsa)
- tgm3l.4 (transglutaminase 3 like, gene 4): implicated via orthology, IEA based on TGM3 (Hsa)
- tgm3l.7 (transglutaminase 3 like, gene 7): implicated via orthology, IEA based on TGM3 (Hsa)

Further genes annotated to more specific terms (125):
- slc25a24 (solute carrier family 25 member 24)
- jup (junction plakoglobin)
- dpf2 (double PHD fingers 2)
- prss8 (serine protease 8)
- ehmt2 (euchromatic histone-lysine N-methyltransferase 2)
- shoc2 (SHOC2 leucine-rich repeat scaffold protein)
- krt55 (keratin 55)
- eps8l3 (EPS8-like 3)
- abcc9 (ATP binding cassette subfamily C member 9)
- cchcr1 (coiled-coil alpha-helical rod protein 1)
- tpmt (thiopurine S-methyltransferase)
- smarca4 (SWI/SNF related BAF chromatin remodeling complex subunit ATPase 4)
- krt54 (keratin 54)
- atp7a (ATPase copper transporting alpha)
- smarcc2 (SWI/SNF related BAF chromatin remodeling complex subunit C2)
- dph5 (diphthamide biosynthesis 5)
- trpv3 (transient receptor potential cation channel, subfamily V, member 3)
- adam17 (ADAM metallopeptidase domain 17)
- ednra (endothelin receptor type A)
- dcaf17 (DDB1 and CUL4 associated factor 17)
- pnpla7 (patatin-like phospholipase domain containing 7)
- phf10 (PHD finger protein 10)
- kank2 (KN motif and ankyrin repeat domains 2)
- wnt10a (Wnt family member 10A)
- apcdd1 (adenomatosis polyposis coli down-regulated 1)
- snrpe (small nuclear ribonucleoprotein polypeptide E)
- arid1a (AT-rich interaction domain 1A)
- ahsg (alpha-2-HS-glycoprotein)
- htra1 (htra serine peptidase 1)
- smarcb1 (SWI/SNF related BAF chromatin remodeling complex subunit B1)
- cldn1 (claudin 1)
- foxn1 (forkhead box N1)
- smarcd1 (SWI/SNF related BAF chromatin remodeling complex subunit D1)
- h6pd (hexose-6-phosphate dehydrogenase (glucose 1-dehydrogenase))
- smarcc1 (SWI/SNF related BAF chromatin remodeling complex subunit C1)
- edar (ectodysplasin A receptor)
- ptpn22 (protein tyrosine phosphatase non-receptor type 22)
- dph2 (diphthamide biosynthesis 2)
- hdac2 (histone deacetylase 2)
- nfkbia (NFKB inhibitor alpha)
- rps23 (ribosomal protein S23)
- rpl21 (ribosomal protein L21)
- ar (androgen receptor)
- foxe1 (forkhead box E1)
- igf1 (insulin like growth factor 1)
- mx1 (MX dynamin-like GTPase 1)
- lss (lanosterol synthase (2,3-oxidosqualene-lanosterol cyclase))
- antxr1 (ANTXR cell adhesion molecule 1)
- ercc2 (excision repair cross-complementation group 2)
- mhc2-dab (major histocompatibility complex, class II, DA beta)
- bdnf (brain-derived neurotrophic factor)
- arid1b (AT-rich interaction domain 1B)
- lox (lysyl oxidase)
- mhc2-daa (major histocompatibility complex, class II, DA alpha)
- cdh3 (cadherin 3)
- skic3 (SKI3 subunit of superkiller complex)
- bicra (BRD4 interacting chromatin remodelling complex associated protein)
- zpr1 (ZPR1 zinc finger)
- il18 (interleukin 18 gene 1)
- LOC100496716 (interleukin-18)
- foxe3 (forkhead box E3)
- dsc3 (desmocollin 3)
- lef1 (lymphoid enhancer binding factor 1)
- dlx3 (distal-less homeobox 3)
- ctla4 (cytotoxic T-lymphocyte associated protein 4)
- smarcd2 (SWI/SNF related BAF chromatin remodeling complex subunit D2)
- hsd11b1 (hydroxysteroid (11-beta) dehydrogenase 1)
- mhc1-uca (major histocompatibility complex, class 1, UC alpha chain)
- mhc1-uaa (major histocompatibility complex, class I, UA alpha chain)
- krt50 (keratin 50)
- LOC100495333 (serine protease 27)
- trps1 (transcriptional repressor GATA binding 1)
- dnmt1 (DNA methyltransferase 1)
- notch4 (notch 4)
- smarce1 (SWI/SNF related BAF chromatin remodeling complex subunit E1)
- kdm4a (lysine (K)-specific demethylase 4A)
- smarca2 (SWI/SNF related BAF chromatin remodeling complex subunit ATPase 2)
- fgf5 (fibroblast growth factor 5)
- srebf1 (sterol regulatory element binding transcription factor 1)
- c2h3orf52 (chromosome 2 C3orf52 homolog)
- hoxc13 (homeobox C13)
- poc1a (POC1 centriolar protein A)
- htra4 (htra serine peptidase 4)
- hdac7 (histone deacetylase 7)
- btrc (beta-transducin repeat containing E3 ubiquitin protein ligase)
- sox18 (SRY-box 18)
- kdm4b (lysine (K)-specific demethylase 4B)
- ikbkg (inhibitor of nuclear factor kappa B kinase subunit gamma)
- kdm5a (lysine demethylase 5A)
- krt78 (keratin 78, gene 1)
- abca5 (ATP binding cassette subfamily A member 5)
- odc1 (ornithine decarboxylase 1)
- st14 (suppression of tumorigenicity 14)
- gja1 (gap junction protein alpha 1)
- bcs1l (BCS1 homolog, ubiquinol-cytochrome c reductase complex chaperone)
- twist1 (twist family bHLH transcription factor 1)
- alx4 (ALX homeobox 4)
- dph1 (diphthamide biosynthesis 1)
- kcnj8 (potassium inwardly rectifying channel subfamily J member 8)
- skic2 (SKI2 subunit of superkiller complex)
- pnpla6 (patatin like phospholipase domain containing 6)
- kdm1a (lysine (K)-specific demethylase 1A)
- traf6 (TNF receptor associated factor 6)
- esr2 (estrogen receptor 2)
- edaradd (EDAR associated via death domain)
- dsg1 (desmoglein 1)
- sox4 (SRY-box 4)
- kdf1 (keratinocyte differentiation factor 1)
- sox11 (SRY-box 11)
- ppp1cb (protein phosphatase 1, catalytic subunit, beta isozyme)
- rbm28 (RNA binding motif protein 28)
- LOC116407951 (keratin-3, type I cytoskeletal 51 kDa-like)
- krt17 (keratin 17)
- kdm4c (lysine (K)-specific demethylase 4C)
- ltv1 (LTV1 ribosome biogenesis factor)
- atp7b (ATPase, Cu++ transporting, beta polypeptide)
- hdac1 (histone deacetylase 1)
- arid2 (AT-rich interaction domain 2)
- vdr (vitamin D receptor)
- lipi (lipase, member I)
- nans (N-acetylneuraminate synthase)
- lpar6 (lysophosphatidic acid receptor 6)
- krt78.2 (keratin 78, gene 2)
- eda (ectodysplasin A)
- mbtps2 (membrane bound transcription factor peptidase, site 2)

Disease: hair disease
An integumentary system disease that is located in hair.
Identifier: DOID:421
Synonyms: hair diseases
Parent terms: is a integumentary system disease; is a skin disease
Child terms with annotated genes: monilethrix (1); Bamforth-Lazarus syndrome (2); Bjornstad syndrome (1); brachycephaly, trichomegaly, and developmental delay (1); inflammatory poikiloderma with hair abnormalities and acral keratoses (1); trichorhinophalangeal syndrome type III (1); Naxos disease (1); trichohepatoenteric syndrome (2); trichodontoosseous syndrome (1); familial isolated trichomegaly (1); familial woolly hair syndrome (8); pure hair and nail ectodermal dysplasia (4); photosensitive trichothiodystrophy 1 (1); trichorhinophalangeal syndrome type I (1); Menkes disease (4); hypertrichosis (22); hypotrichosis (84); Hirsutism (4)
